photoperiodism
Homo sapiens, Harmonizome dataset GO Biological Process Annotations 2023

Any process that results in a change in state or activity of an organism (in terms of movement, secretion, enzyme production, gene expression, etc.) as a result of detection of, or exposure to, a period of light or dark of a given length, measured relative to a particular duration known as the 'critical day length'. The critical day length varies between species. (Gene Ontology, GO_0009648)

Link: http://amigo.geneontology.org/amigo/term/GO_0009648
Set type: biological process
Association: gene-biological process associations from curated gene annotations
Measurement: association by literature curation

Genes (25):
CRTC1 ATOH7 PPP1CA PML RBM4 PPP1CB TP53 PER2 FBXL3 MTA1 SIK1 CLOCK CRY1 RBM4B CRY2 PER1 OPN5 PDE6B PER3 FBXL21P USP2 ID2 FBXL17 BHLHE40 PPP1CC
